Gene set: adult testis
Species: Homo sapiens
Database: Enrichr library Tissue Protein Expression from Human Proteome Map
Set type: proteins with high abundance in a cell line or tissue by mass spectrometry
Resource: http://www.humanproteomemap.org/index.php

Genes (300):
AARD, ABHD2, ACSBG2, ACTL8, ACTL9, ADAM18, ADAM32, ADAMTS16, ADORA1, ADORA3, ANGEL1, AQP5, ARHGAP19, ARHGEF19, ATF3, ATF7IP2, ATP13A2, AURKA, AURKC, BANF2, BRME1, C10orf88, C14orf39, C20orf144, CALR3,
CAPRIN2, CBLN1, CCDC28B, CCDC71L, CCNA1, CCNB1, CDCA8, CDON, CDR2, CEP72, CERS1, CFAP206, CFAP251, CFAP300, CHAF1B, CHODL, CHRNA5, CHTF8, CIMAP1A, CIMIP4, CLN8, CNKSR3, CNTNAP1, CPEB1, CRISP2,
CRYGD, CT47B1, CTAG1A, CTAG1B, CXorf49, CXorf49B, CXorf66, CYLC1, CYLC2, DAZ1, DAZ2, DAZ3, DAZ4, DCAF10, DCAF12, DCAF12L1, DCAF4L2, DHFR2, DHH, DHRS12, DMRTB1, DNAAF9, DND1, DONSON, DYNC2I2,
DYNLT2, ECE2, EEF1AKMT3, ENTHD1, ENTPD2, ENTPD4, EPPIN, EQTN, ESR1, ETNK2, FAM170A, FAM216A, FAM221A, FAM9C, FBXO24, FNDC8, FNIP1, FOXF2, FOXRED2, FSCN3, FSIP1, GAGE12B, GAGE12C, GAGE12D, GAGE12E,
GAGE12H, GGN, GSTO2, GTSE1, GUCY2D, H1-7, H2AB1, H2AB2, H2AB3, HEMGN, HMGA2, HORMAD2, HSF2BP, IFT46, IL20RA, ILDR2, INSL6, IQUB, KCNH8, KCTD9, KERA, KIF17, KIF20A, KLHL31, KLHL4,
KNSTRN, LAPTM4A, LDAF1, LIAS, LOC649201, LOC729461, LPAR2, LRRC23, LRRC36, LRRC46, LTO1, LUZP4, LY6K, LYZL1, LYZL2, LYZL4, LYZL6, MAGEB10, MAJIN, MAP10, MEX3B, MEX3D, MINDY4, MIS18A, MOSPD1,
MYOZ3, NAB1, NBPF3, NKX2-8, NLGN2, NME5, NME8, NRIP3, NT5C1B, NTAQ1, NUSAP1, OGFOD2, OR6C74, ORC6, PABIR2, PACRG, PACRGL, PAGE2, PAGE2B, PASD1, PEX13, PEX7, PFN4, PHEX, PIH1D2,
PITPNM3, PKMYT1, PMS1, PNMA8A, PRR22, PRSS37, PRSS54, PRSS55, PRSS58, PTCH2, PTPDC1, PWWP3B, RBM48, RFX4, RGMA, RHBDD3, RHBDL2, ROPN1, ROPN1B, RPA4, RSPH1, RSPH3, RSPH9, SALL1, SAXO1,
SAXO4, SENP2, SEZ6L2, SKA2, SLC15A2, SLC25A33, SLC52A3, SLC5A3, SLC7A4, SMCP, SMYD4, SNAPC3, SPA17, SPACA3, SPACA4, SPACA9, SPAG16, SPAG17, SPAM1, SPANXA1, SPANXA2, SPANXC, SPANXD, SPATA16, SPATA2,
SPATA31A1, SPATA31A3, SPATA31C1, SPATA31C2, SPATA6, SPC25, SPMIP4, SPMIP6, SPOCD1, SPPL2B, SPPL2C, SYNGR4, TBC1D3, TBC1D3B, TBC1D3C, TBC1D3F, TBC1D3H, TCP10L, TCP11, TDRD12, TEKT3, TEX13A, TGIF2LY, TM2D2, TMCO2,
TMEM131L, TMEM135, TMEM190, TMEM191B, TMEM191C, TMEM247, TMEM26, TMEM31, TMEM89, TP53TG5, TPPP2, TPTE2, TRDN, TRIM42, TRIM69, TRMT10A, TRPA1, TSPAN16, TSPYL6, UBE2S, UBE2T, UGT3A2, ULBP3, ULK4, UST,
UTF1, VCX, VCX2, VCX3A, VCX3B, VCY, VCY1B, WDR53, WFDC6, WFIKKN2, WNT3, WNT3A, WNT8A, XAGE1B, YAE1, YBEY, ZC2HC1B, ZCWPW1, ZDHHC3, ZGLP1, ZIM2, ZMYND10, ZNF358, ZNF446, ZWILCH
